Disease: Aplasia cutis congenita of scalp
Species: Homo sapiens
Database: DisGeNET, all sources
UMLS: C1855698
Class: Congenital Abnormality

Score 0.1 to 0.3 (7):
LETM1, MSX2, NSD2, NELFA, DLL4, ALX4, UBR1
